Aminobutyrate degradation
Homo sapiens, PANTHER Pathway, Enrichment Map gene sets

Identifier: P02726

Genes (1):
ABAT
